# Riboflavin

Organism: Homo sapiens
Source: Harmonizome dataset CTD Gene-Chemical Interactions
Set type: chemical
Association: gene-chemical associations by manual literature curation
Measurement: association by literature curation

D-Ribitol in which the hydroxy group at position 5 is substituted by a 7,8-dimethyl-2,4-dioxo-3,4-dihydrobenzo[g]pteridin-10(2H)-yl moiety. It is a nutritional factor found in milk, eggs, malted barley, liver, kidney, heart, and leafy vegetables, but the richest natural source is yeast. The free form occurs only in the retina of the eye, in whey, and in urine; its principal forms in tissues and cells are as flavin mononucleotide and flavin-adenine dinucleotide. (Chemical Entities of Biological Interest Ontology, CHEBI_17015)

Genes (21):
- AKT1 (AKT serine/threonine kinase 1)
- BAX (BCL2 associated X, apoptosis regulator)
- BCL2 (BCL2 apoptosis regulator)
- CASP3 (caspase 3)
- CASP8 (caspase 8)
- CASP9 (caspase 9)
- CRP (C-reactive protein)
- CTNNB1 (catenin beta 1)
- CXCL8 (C-X-C motif chemokine ligand 8)
- GSK3B (glycogen synthase kinase 3 beta)
- IL1B (interleukin 1 beta)
- IL6 (interleukin 6)
- MMP9 (matrix metallopeptidase 9)
- MTHFR (methylenetetrahydrofolate reductase)
- MYC (MYC proto-oncogene, bHLH transcription factor)
- PARP1 (poly(ADP-ribose) polymerase 1)
- RUNX2 (RUNX family transcription factor 2)
- SLC52A3 (solute carrier family 52 member 3)
- TNF (tumor necrosis factor)
- TNFSF11 (TNF superfamily member 11)
- TP53 (tumor protein p53)

Link: http://ctdbase.org/detail.go?type=chem&acc=D012256
